fatty acid beta-oxidation (GO:0006635)
Caenorhabditis elegans, WormEnrichr library GO Biological Process AutoRIF Predicted zscore

Set type: genes predicted for the term from their co-expression with genes already linked to it

Genes (200):
aagr-2, abt-4, acds-10, acl-7, acs-14, acs-17, acs-5, acy-3, ads-1, adt-2, alh-3, alh-8, ampd-1, asp-5, azin-1, B0303.11, bar-1, bas-1, bcat-1, best-14, bgal-2, C05D12.3, C05D2.8, C14A4.12, C18B2.5,
C18E9.9, C23H3.2, C26B9.5, C31H5.6, cah-3, cah-4, camt-1, catp-7, ceh-18, cest-26, clec-56, clh-1, cnnm-2, cpna-1, cpz-2, csq-1, ctl-2, ctsa-3.1, daf-22, dct-6, dec-7, del-6, dhcr-24, dhs-28, dhs-3,
dlk-1, egl-44, egl-8, eppl-1, ets-4, exc-15, F07A11.4, F09B12.3, F28C1.3, F32B5.6, F35C8.5, F42G2.2, F46H5.7, F47G3.1, F49E2.2, F55A11.6, F55H12.3, F56F10.1, fard-1, fdr-1, fshr-1, gas-1, gba-1, gcp-2.1, gcst-1,
gei-1, ges-1, glt-1, gob-1, got-1.2, gpd-2, gpd-3, gta-1, gtl-1, hacl-1, haf-4, haf-9, hif-1, hir-1, hmit-1.3, hpd-1, hpo-34, hrg-11.3, hum-8, idhg-2, ifb-1, ifb-2, ifo-1, inx-16, ipgm-1,
ipla-7, itr-1, itx-1, K02D10.1, K04A8.1, K07E3.4, K11D9.3, kcc-2, klf-1, klp-4, kola-2, kola-5, lbp-6, lec-5, lfe-2, lim-9, lin-18, lys-8, M04C3.1, mans-2, maph-1.1, math-26, math-3, mct-3, mct-4,
mdh-1, mfsc-1, mlc-1, mrp-1, mxl-3, ncr-1, ncs-2, nep-17, nep-2, nep-22, nhr-14, nhr-27, nhr-5, nhr-8, nkb-3, nrfl-1, nspg-10, nspg-13, nspg-9, oac-46, pbo-4, pcp-1, PDB1.1, pes-7, pgp-3,
plc-2, pmp-2, pmp-4, pmt-1, ptr-13, ptr-14, ptr-21, ptr-24, ptr-8, R07E3.1, R09H10.5, rskn-2, saeg-1, scav-1, sma-10, smd-1, smp-2, snf-3, spig-11, sptl-1, srdh-1, T02C5.1, T08B1.1, T19D12.2, T19D12.6,
T21C9.6, T28F3.8, tax-6, tep-1, tmem-135, tps-1, tps-2, trak-1, tre-3, tre-4, unk-1, vha-11, vha-16, vha-20, vha-6, wdr-62, Y106G6H.1, Y32F6A.4, Y43C5A.2, Y47G6A.5, Y54F10AM.8, Y7A5A.1, zipt-2.1, ZK470.2, zmp-4
